hsa-let-7c
Homo sapiens, Harmonizome dataset TargetScan Predicted Conserved microRNA Targets

microRNA let-7c. microRNAs (miRNAs) are short (20-24 nt) non-coding RNAs that are involved in post-transcriptional regulation of gene expression in multicellular organisms by affecting both the stability and translation of mRNAs. miRNAs are transcribed by RNA polymerase II as part of capped and polyadenylated primary transcripts (pri-miRNAs) that can be either protein-coding or non-coding. The primary transcript is cleaved by the Drosha ribonuclease III enzyme to produce an approximately 70-nt stem-loop precursor miRNA (pre-miRNA), which is further cleaved by the cytoplasmic Dicer ribonuclease to generate the mature miRNA and antisense miRNA star (miRNA*) products. The mature miRNA is incorporated into a RNA-induced silencing complex (RISC), which recognizes target mRNAs through imperfect base pairing with the miRNA and most commonly results in translational inhibition or destabilization of the target mRNA. The RefSeq represents the predicted microRNA stem-loop. [provided by RefSeq, Sep 2009] (NCBI Entrez Gene Database, 406885)

Link: http://www.targetscan.org/cgi-bin/targetscan/vert_70/targetscan.cgi?mirg=hsa-let-7c
Set type: microRNA
Association: target gene-microRNA associations predicted using conserved miRNA seed sequences
Measurement: association by computational motif search

Genes (1063):
DDI2, ERCC6, DNA2, FIGNL2, COIL, GNPTAB, LRIG3, LRIG2, MAP4K3, TRIM71, HAND1, ZNF341, TGFBR1, ACVR1C, THAP9, KHNYN, ZNF583, ZNF322, SLC35D2, MRS2, ARHGEF38, LIN28B, GDF6, CNTRL, C9orf40,
CPEB1, SRD5A3, APBB3, DORIP1, DVL3, C8orf58, ADAMTS8, PXT1, KCNJ11, HMGA2, MED8, BRF2, ZNF347, RPUSD3, THRSP, RAMAC, ADRB2, YOD1, MED28, FRAS1, DDX19A, DDX19B, CEMIP2, HIF1AN, GJC1,
SERF2, DPH3, CD200R1, MSR1, COL1A2, KCTD21, AHCTF1, UHRF2, CCNF, STX3, SNX6, CASP3, TGFBR3, POLR2D, TMEM234, SEMA4F, ZNF197, PLA2G3, RNF170, USP12, RRM2, IGSF1, MAPK6, CPA4, BRWD1,
SYNC, NAP1L1, MAP3K1, ZFYVE26, SMIM3, LIPT2, PALD1, ATPAF1, CCL7, SLC5A9, PLEKHG6, TRMT13, ACSL6, COL3A1, CDC34, AMT, NEK3, ACTR10, CCNJ, UFM1, GEMIN7, TTC31, GALNT1, BEGAIN, UTRN,
KLHDC8B, XKR8, QARS, CCR7, LSM11, SFT2D3, DPP3, CDV3, TBKBP1, SCN11A, SCD, ARHGAP28, NGF, USP38, TNFSF9, ZNF879, FBXL12, IGF2BP3, OLFM4, CYB561D1, SMUG1, ZNF202, NPHP3, PLEKHG7, COL4A6,
KLHL31, FIGN, CEP135, SLC60A1, PLEKHA8, CLDN12, GCNT4, IL13, PLXNC1, CLP1, PAG1, FZD4, PEX11B, CLCN5, TTLL4, PRMT2IP, PRTG, FGD6, ARID3B, ABCC5, E2F5, SLC25A18, SUB1, FAS, FRMD4B,
PRPF38B, TAF9B, SEMA4C, DLGAP4, SLC52A3, EDN1, ZNF473, PLXND1, POLL, CCDC71L, B3GNT1, SLC20A1, SLC30A6, NDST2, CTHRC1, WIPI2, SMARCAD1, TRANK1, SLC12A9, ZNF689, PDPR, ABCB9, RASGRP1, KLHL6, GNG5,
ZC3H3, SLC66A1, IGF2BP2, SLC25A27, ST8SIA1, CRCT1, PIGA, HDX, MGAT4A, CLDN16, LINGO1, COL14A1, SYNCRIP, GATM, WARS2, GALE, LPGAT1, PPT2, IRS2, RSPO2, ADAMTS15, PUDP, PPP1R15B, ESPL1, TXLNG,
NHLRC3, GPCPD1, DMD, CPM, TP53, IQCB1, OSMR, SIRAL2, BACE2, LIPH, RNF20, DAGLA, XK, ELP1, AURKB, RIOK3, PRDM2, INTS2, ZNF354A, BACH1, PTAFR, ZNF280B, RDX, ZSWIM5, DTX2,
PDE12, RANBP2, FASLG, IMPG2, TMPRSS2, BZW1, SYT7, NTN1, RUFY2, FGF11, IGDCC3, IGDCC4, GALC, ATP2A2, ATP8B4, SMC1A, DHX57, STK40, LORICRIN, GAS7, PGRMC1, RBMS1, INTS6L, ZNF566, ANKRD49,
DNAJA2, EIF4G2, HMGA1, NNT, NME6, NKAPD1, C3orf52, ADRB3, CDH22, CEP120, HTR1E, HOXD1, ATOSB, LIN28A, GXYLT1, SLC10A7, STEAP3, PARD6B, RNF5, RFX6, ICOS, PARM1, GFOD1, NRAS, ZNF200,
PARP8, BZW2, OPA3, GRID2IP, KCTD17, ISLR, HIF3A, RUFY3, LAMP2, SLC25A24, FNDC3A, CDKN1A, TMEM143, MDM4, KATNAL1, KMT2D, GYG2, MASP1, CHUK, SEMA4G, RGS6, SOWAHA, FBXO32, MXD1, BIN3,
MYO1F, TRIM41, TTLL6, GAN, USP24, MICAL3, WDR37, LTN1, POTEM, AFF2, SLC22A23, NOL4L, RGS16, NUP98, GLRX, EIF2S2, RBM38, PBX1, LCORL, E2F6, ACTA1, TRABD, ADRB1, EEA1, VCF1,
STARD13, USP32, CD86, PLEKHH1, NKD1, NXT2, EDEM3, ZBTB5, SWT1, DPF2, DMP1, RIMOC1, RAB11FIP4, SLAMF6, GPR132, GIPC1, CYP19A1, FNIP1, FAXC, ARHGEF15, DNAJC1, OSBPL3, SMAP2, PLEKHO1, PLPP6,
OPRM1, MARS2, FAM135A, TMEM65, ABHD17C, GDPD1, PBX3, RTCA, XRN1, COL24A1, TGDS, BTBD3, PIK3IP1, TARBP2, MYCN, ARL4D, SNX16, PRSS22, ATG4B, SFMBT1, AVEN, SLC5A6, PM20D2, STIMATE, GTF2I,
EFHD2, ZNF784, AMER3, GALNT15, CCNY, RBFOX2, ENTREP2, LGR4, SLC2A12, LBR, ANKRD28, ANKRA2, ERGIC1, B3GAT3, SEC14L1, RBFOX1, ZPLD1, CANT1, CCL3, GPR156, SPRYD4, FOXP2, ZNF641, ANKRD46, CTPS1,
S100A8, PLD5, DDN, SCYL3, USP6, KCTD16, AEN, CYP46A1, KLHL23, RDH10, PHOSPHO2-KLHL23, DCUN1D3, NME4, NDST3, SLC16A14, SLC6A1, ELF4, HABP4, TRHDE, ACER3, RAG1, MEIS2, EPHA4, SSH1, HIC2,
CHD4, ATXN7L2, GAREM1, THOC2, DUSP1, YIPF1, RAB3GAP2, SLC38A9, SLC31A2, CHSY3, GALNT2, MAP4K4, SNAI3, B3GNT7, SENP5, WASL, CGNL1, TMPPE, ERO1A, KATNBL1, PKIA, CPD, CMTM6, GOLT1B, RCN1,
PRKAA2, COL15A1, SENP2, CRBN, CACNG4, MFSD8, KCNQ4, BEND4, BTBD9, SYT1, NIPAL4, LY75, GHR, HBEGF, SBNO1, AKAP6, PPP2R2A, ADIPOR2, NID2, SLC4A4, PMAIP1, UHRF1, ARL6IP6, NEFM, GRPEL2,
SESTD1, TSC22D2, ARK2C, PPARGC1B, COL4A2, NTRK3, PLCXD3, TAB2, GREB1, NYNRIN, IGF1R, THBS1, DUSP4, KLF9, TSPEAR, IL6R, SNX1, COL1A1, EEF2K, STARD3NL, HOXA9, ALKBH1, SLC6A15, GPR26, CCDC141,
UTP15, SOX6, NIPA1, AASS, PAK1, SLF2, GK5, LMX1A, AGO4, RALB, FNDC3B, LIMD2, RNF7, GABRA6, SOX13, ADAMTS5, FARP1, UBXN4, SYT2, ACVR2A, SEC31B, ZFYVE16, IGF2BP1, ZNF710, MLLT10,
CAPN3, CPEB2, PHACTR2, NPEPL1, PDP2, KIFC2, CDCA8, BCL2L1, CDC25A, EGLN2, STRBP, SNAP23, TIMM17B, E2F2, RALGPS1, MEX3A, IL6, ABCC10, TSPYL5, UBE2G2, POLR3D, GRK3, GPAT4, BCAP29, CPED1,
PTPRU, DLST, POGZ, ABL2, DCAF15, ZNF644, SLC16A9, COL4A1, SEMA3F, EOGT, TRMT1L, HELZ, IL10, TSC1, TET2, EZH1, SLC30A4, AFDN, SLC25A4, RTL9, CERCAM, LIMK2, PBX2, CALN1, RNF44,
ARHGEF7, PTPRO, CHRD, POGLUT1, DENND11, USP44, ACER2, SUCLG2, EPHA3, STARD9, TRPM6, MED6, SP8, GNAT1, MBD2, CBX2, OLR1, AGO1, GRIK2, DNAAF9, ARRDC4, CEP20, SLC16A10, RTKN, STXBP5,
CNOT2, TLNRD1, ENTPD7, ULK2, HDLBP, COL5A2, CLASP2, RNF38, DSG3, AKT2, COL4A5, POU2F2, ELOVL4, SMARCC1, RICTOR, MTUS1, ANGPTL2, LOXL4, CAP1, ZNF697, VPS26B, AKAP19, ARL5A, SH2B3, NLK,
USP47, CEP85L, MOB4, PLD3, HSPE1-MOB4, RAB22A, ZCCHC3, GOLGA7, YPEL2, SWSAP1, NRARP, AGO3, TPP1, SDK1, CDK14, MATCAP1, KREMEN1, DYRK1A, PRR18, GPR137, CTSC, P2RX1, TMEM121B, VASH2, GNAL,
DCUN1D2, NEXMIF, MGA, MEIS3, SEC14L5, RORC, DYRK2, CPSF4, ETNK2, LCOR, HAS2, CD200, CCNJL, IKBKE, SLC46A3, IDH2, SKIDA1, NAA30, DLC1, BTG2, BRD3, SULF2, STAB2, UGGT1, ACVR1B,
USP21, VSNL1, ITGB3, TMEM135, BRWD3, FZD3, CACFD1, IKZF2, ADAMTS1, CCND2, CRTAP, SLC31A1, CBX5, BTF3L4, LMLN, MEF2C, AP1S1, GDAP2, CERS2, PALM3, TMC7, SPINDOC, VAV3, COL9A3, PTAR1,
APBA1, SNN, FAM234B, PAPPA, MMP11, MDFI, TUSC2, PCGF3, LRFN4, INO80D, TMOD2, RAB40C, PSORS1C2, SLCO5A1, MAP3K2, BLOC1S5, CACNA1I, PPARGC1A, ARID3A, SLC9A9, TBX5, SRGAP3, RB1, POC1B-GALNT4, MAPK11,
HTR4, GALNT4, MYRIP, DZIP1, SLC37A4, SPEG, PNKD, CRB2, TMEM26, PANX2, STK24, YTHDF3, VGLL3, TIA1, CPEB3, CALM1, CTIF, NOVA1, PLAGL2, SULF1, NSD1, COL11A1, ZKSCAN5, LRATD2, SBK1,
STRN, FGF5, SEC24C, TASOR, TMEM41A, ZNF512B, PCDH19, INPP5A, LOXL3, GOPC, ZNF24, RBMS2, SYT11, KCNC1, CTNS, PDGFB, MYCL, MTDH, TXLNA, SOCS4, STYX, LDB3, SREK1, IRGQ, HOOK1,
DAPK1, ARHGAP20, TRIB1, TRIB2, SMCR8, RRAGD, CASKIN1, STX17, DKK3, TMPO, DNAJB9, BSN, TNFRSF1B, AMOT, ARMC8, TECPR2, ERCC4, AMMECR1L, SREK1IP1, HECTD4, PACS2, NCOA3, ARPP19, FAM43A, LEPROTL1,
FBXL19, ATP7B, OTUB2, DCAF8, TET3, CEBPD, BCAT1, MFAP3L, MON2, GABPA, MARCHF9, KCNC4, MIB1, TSPAN2, NKIRAS2, ITGB8, SMAD2, PXDN, RNF8, RPS6KA3, ATF7, GSG1L, IGF1, NOS1, ADAMTS14,
DENND6A, SH3RF3, CRY2, CHST3, UNC5A, WNK3, ZNF275, TEAD3, GAB2, UBFD1, RAB8B, RRP1B, ATG16L1, TTL, SIM2, CDK6, CCNT2, SRGAP1, LRRC10B, IFNLR1, ZNF652, ZNF81, TMED5, INSR, CDC14B,
KIF1B, PLXNA4, CHD7, CHD9, LBH, DUSP16, SYNJ2BP, NEMP1, RAB15, CEP164, DUSP9, SLC45A4, MIEF1, SAMTOR, SECISBP2L, TNFAIP3, PTP4A2, CCND1, DUSP7, SLC7A14, FKBP10, RIMKLA, PYGO2, SPTBN4, CDC42SE1,
MOSMO, CACNA1D, EPB41, MLXIP, ZBTB10, WNT1, SNX30, SPATA2, PLA2G15, DOCK3, TAOK1, FHIP2B, L2HGDH, MTMR12, TRIOBP, C1GALT1, CPEB4, ITGA11, NRK, YAF2, A1CF, FREM2, MYCBP, PTPRD, HK2,
KLF8, SLC30A7, BCL7A, PPTC7, LUC7L3, ATXN7L3, LRRC8B, USP20, CCDC93, NLN, MEGF11, BLOC1S6, CSRNP3, PHF8, SLC8A2, PRDM1, NCOR1, BAHD1, MTMR3, HS2ST1, HOXC11, SPCS3, NCOA1, ZNF362, LIMD1,
PPP1R16B, ETNK1, MBTPS2, TTC39C, CD276, RASL10B, EDA, LRRC20, TSPAN18, FRS2, IPO9, SCN4B, ZNF516, MTPN, MAPK9, SPIRE1, FOXP1, PRRX1, CBFA2T3, NEDD4L, IGLON5, GABBR2, TRIM67, ZSWIM4, NHLRC2,
DNAL1, FBXO45, HIC1, ZBTB39, SCRT2, HCFC2, SLC1A4, ASPNAT, ONECUT2, PURB, UCHL5, SCN5A, DICER1, APC2, DTX4, NUMBL, CUX1, RUNX1T1, SOST, SURF4, KIAA0930, ATG9A, TEX261, PRR14L, KPNA4,
CASK, DPYSL3, NAPEPLD, KCMF1, HIPK2, ACVR2B, CBL, ELK4, ATP2B4, BNC2, CYTH3, APPBP2, C1orf21, PPARA, SCARA3, MYO5B, B3GAT1, ADCY9, SMIM13, ICMT, PHC3, BLTP3A, VANGL2, ZNF740, ASPHD2,
DIPK2B, SLC4A7, PEG10, CACNA1E, MNT, HLF, H2AZ2, LDLRAD4, POU2F1, MAPK1IP1L, ALPK3, CNOT6L, ZMAT3, RNMT, PGM2L1, ANKRD12, SAP30L, TOR1AIP2, CALU, CHIC1, PCYT1B, MOB3B, FOXN3, TMEM178B, EGR3,
GRIN3A, KPNA1, ARFGEF3, TMTC3, SAMD12, VCPIP1, UBN2, DLGAP1, ATXN7L3B, MAP3K3, SGCD, PITPNM3, ATAD2B, KIAA1549, PRKAB2, ST3GAL1, SOCS7, GNS, RIMS3, TOB2, XYLT1, NMNAT2, MGLL, OTUD3, ANKFY1,
DCX, ZNF282, AKAP5, SCUBE3, ANKRD52, ATXN1L, AP4E1, AAK1, KCTD10, ANKRD33B, MEF2D, BBX, MVB12B
